# BIOCARTA_CREM_PATHWAY

Organism: Mus musculus
Source: MSigDB 2026.2.Mm, BioCarta pathways

Regulation of Spermatogenesis by CREM

Members (6):
- Crem (cAMP responsive element modulator)
- Adcy1 (adenylate cyclase 1)
- Xpo1 (exportin 1)
- Fshb (follicle stimulating hormone beta)
- Fhl5 (four and a half LIM domains 5)
- Fshr (follicle stimulating hormone receptor)
